SETDB1 (SET domain bifurcated histone lysine methyltransferase 1)
Homo sapiens, ChEA3, Enrichr query co-occurrence library

Content: the 300 genes that most often appear with the factor in gene lists submitted for enrichment analysis

Co-occurring genes (297):
NCOA3, EPRS1, EP300, PXDN, LRIG1, POLR1B, TRAF3, MYC, SMARCA4, SIN3A, PKN1, KDM5B, CREBBP, AURKB, BHLHE40, TRIM28, DNMT1, POGZ, DDR2, FLNB, EGR1, ARID1A, HOOK2, GNPDA1, HNRNPU,
JUN, POLR1G, STAT3, SRCAP, PDPK1, PARP1, SRRM2, PRKCSH, JARID2, ZMYND8, EZH2, CHD8, HHAT, KDM1A, GTF2I, CTDSP2, HOOK1, PRNP, NCOR2, ILF3, FANCA, DDX17, PITRM1, CHD6, XPO1,
RPRD2, NCOR1, HDAC1, MRPS7, MCL1, SMARCC1, SMAD3, CDKN1A, CTCF, POLR2A, ARNT, BRCA1, NSD1, KHSRP, MRTFA, SP1, DDOST, TOP2A, LMNA, NASP, CHD4, AHNAK, MTOR, NUMA1, TCF7L1,
PIGU, CHD7, MCM7, CTNNB1, UBAP2L, YBX1, DNMT3A, SMARCC2, ADNP, UBR5, BRD2, CCND1, DHX8, FASN, FOS, BPTF, CHEK2, TP53, SUZ12, SF3B1, MSH6, KMT2A, PUM1, VIM, ITM2C,
SFPQ, EWSR1, UBTF, EFNA2, ADAR, KPNB1, MCM3, RERE, HCFC1, TCF7L2, FUBP1, HSPA8, BCLAF1, TXNIP, CELSR1, TUBB2A, NCAPD2, SNRNP200, PRPF3, KDM2B, HSP90AB1, NFIA, MTF2, SMC3, RBM5,
PLEC, MAPK1, STAT1, ID3, MELTF, MACF1, JMJD1C, SSRP1, RCC2, ACTB, WNK1, MEF2D, ATM, HDAC2, CHD1, MDC1, RBM39, NPM1, DIDO1, DHX15, CLTC, HNRNPC, ASH1L, PRPF8, DYNC1H1,
SAFB, KIF2C, TMPO, BAZ2A, INTS3, NIPBL, LMNB1, CREB1, DHX9, TRRAP, OGT, PKM, RAD21, MCM6, CDC20, BAZ1B, HUWE1, CHD3, TARDBP, ACIN1, MYH9, MDM2, NF1, KMT2C, ARHGEF2,
SRSF1, NFKB1, CHD2, MRPS12, NUP153, HNRNPA1, DNPEP, EHMT1, FOXP1, UBE4B, NSD2, DPYSL2, PTK2, DST, CDKN1B, KMT2B, TAF1, TRIM33, SPEN, HNRNPM, NR3C1, KPNA2, PIK3R1, TFRC, SLC2A1,
NUCLEOLIN, SMG5, CDK1, RTN4, KAT2A, CBX5, NOP56, AURKA, HMGB2, MED12, ATP2A2, SRRT, DUSP12, KLF4, MCM5, SF3B3, SGK1, GSK3B, APP, HMGA1, RXRA, MGAM, DDX5, HSP90AA1, SPTAN1,
GTF3C2, EEF2, LBR, FLNA, RBM25, PBRM1, CD44, CSDE1, EED, MKI67, CNOT1, HNRNPH1, TBL1XR1, TPR, RNF2, ASXL1, ZFHX3, ARID1B, ZBTB40, MARCKSL1, YWHAE, TSC1, SETD2, EIF4B, POLR2D,
PTEN, PLK1, TRIO, MYBL2, E2F2, PRRC2C, NCOA2, CEBPB, TCF12, FEM1C, TCERG1, SMAD4, RBM14, SLC6A4, H2AX, YY1, NXF1, STMN1, ACLY, MATR3, SRC, PDE4DIP, CUX1, LDLR, RUNX1,
EIF6, IGF1R, ZFP36L1, PABPC1, RBBP4, ACOD1, SMARCD1, EIF4G1, CSNK2A2, IKBKB, FGFR1, DOT1L, KIF11, KDM2A, COLEC11, INSL6, E2F1, ILF2, PNISR, ENO1, NUP133, VCL
